Relations of Homo sapiens TMEM241 in curated interaction databases, through Pathway Commons

TMEM241 interacts with ELAVL1 (BioGRID) [PMID 19322201]; KRT40 (BioGRID) [PMID 25416956]; LZTFL1 (BioGRID) [PMID 33961781]; MDFI (BioGRID/HPRD) [PMID 16189514]; STX7 (IntAct/BioGRID) [PMID 32296183]; TRIM25 (BioGRID) [PMID 29117863].